ZNF98 (zinc finger protein 98)
Homo sapiens, ChEA3 tissue library, circulatory

Content: genes co-expressed with the factor in samples of this tissue

Co-expressed genes (300):
NPHS1 HAVCR1 ZNF695 RAD1 SPC25 RPL12P14 CKS1B BEX5 NUP35 LGALS4 ZNF684 TADA1 KB-1205A7.1 KLF17 ZNF530 CENPS-CORT PHAF1 RPS20P35 BUD23 CTSV SYCP2L HROB RP11-62J1.3 HYAL4 RP11-355O1.7
ENO1P1 XAGE5 RP11-318A15.7 RAD51C RP11-864G5.1 RPL13AP25 RIBC2 UBE2T CMC2 RP11-247I13.3 DMBX1 AGBL1 PHKA1P1 PLA2G4E TSPAN1 ACAT2 CHAF1B RPL3P5 AC007969.5 CENPM EMG1 TXNP5 TIMM10 RP11-175P13.3 RP11-220D10.1
POC5 RPL23AP43 AC096664.1 RPL21P67 FAM86JP RP11-546B8.5 RPL23AP28 TXNP4 SEPTIN7P8 RPL23AP15 RPL21P110 EFHB SSC4D SRSF7 POLR2F H3P16 ADAM3A RPL7P45 USP9YP4 NELL1 RAB41 RP11-1396O13.2 APOBEC3B CDK5RAP1 RP11-43D4.2
NCAPH ORC6 HSP90AB4P LIPT1 ERICH6 RP11-278C7.1 LRRC37A5P RPS12P28 DNAAF6 KCP RPL13AP23 CLDN22 TCERG1L GPR12 HAUS1 RPS23P7 ATP5MGP4 MRPS23 ERVK3-1 RP11-467I20.3 RPL36AP41 RP11-805L22.2 RPL12P21 RP11-669B18.1 RP5-867C24.1
RPL27AP5 PDCL3 RPL23P2 RP11-448N11.2 RAE1 TMPRSS12 EEF1B2P6 AC105402.2 STMN1P1 TPM3P4 DMBT1L1 PHKG2 RP11-384C12.1 RP11-1099M24.8 SLC25A19 RPGRIP1 MMP13 RP11-267J23.4 RP11-407P2.1 SULT2B1 CTC-454I21.3 RPL30P4 RP11-444E17.6 MRPL2 RPS3AP39
RPL23AP48 RP11-253E3.1 RP11-681N23.1 CALM2P3 RP11-550C4.4 CLCN3P1 RP3-522P13.1 CENPW RP11-255H23.2 NDE1P2 RP11-393N4.2 C16orf82 RPL21P106 AKAP17BP MYT1 RPL26P37 MRPL48 RPL7P6 RPS10P5 RPSAP5 KCNAB3 PRMT8 RPL12P37 TPRKB RP11-1072C15.1
POP5 CCNE2 RP11-201K10.3 RPL21P71 RP11-108M9.5 DSN1 RFC2 ST13P21 RP11-573G6.2 SNRPD1 RP11-883G10.1 RP11-820K3.2 RPL36P16 DBIL5P RP1-309K20.6 ATP5MGP3 GNG5B CHEK2 SLC25A5P8 RP11-83M16.3 RPS18P6 TPT1P14 RP11-428J1.2 NPM1P45 RPL23AP52
LRRC37A7P LLGL2 SNRPCP3 RPL23AP61 ZNHIT3 RP11-448G4.2 GRM4 RPL35P4 RP11-697N18.2 NPM1P12 ST13P12 DUTP1 RPL21P111 RP11-215A21.2 BORA GPN3 SFMBT1 PTMAP4 RPL18AP16 UBOX5 POLE2 CH17-39B16.1 COQ6 RP11-760D2.13 AC108039.1
ACYP1 KANSL2 CTD-3145H4.1 EEF1GP4 NANOGNB CTD-2017C7.3 RP11-1021N1.1 ARGFXP1 RPL8P2 GPX6 DRC5 RP11-701I24.1 RP11-613M5.2 HMGB1P10 NFKBID RHOQP2 CTD-2192J16.15 EIF1P7 RP13-228J13.5 RP3-406A7.3 RPL9P25 RBM8B DAPL1 RP11-123M21.2 RPL7P56
HMGB1P1 ZFP37 TUBBP5 PIF1 TIMCC PRSS55 ZNF16 POTEE RFC4 NPM1P50 SLC25A5P4 ITGAE PSMD8P1 PON1 RP11-254G11.1 TIMM17B TSGA13 RPL5P33 POLR2I SLFN14 ACTG1P20 RPF2P1 UCP2 NDUFAF5 RPL21P28
RP11-651P23.2 SDAD1P2 RP11-665C16.1 KRT18P28 SEPTIN7P1 DUX4L37 RPS27AP1 GFAP RP11-477G18.1 SNRPC BIRC5 RPS26P6 ARMC2 PA2G4P1 RBFOX3 RPL26L1 MISO1 RP4-764D2.1 RP11-156F23.2 CDCA8 YWHAZP4 NDUFS6 CHMP4C SLC12A3 IL23R
C6orf52 LRRC37A11P HMGB1P26 SYT10 CEP85 RP11-77G22.2 RPS8P10 MAGOH3P KLK2 FDPSP3 RP11-142C4.4 HNRNPKP2 LSM8 IGHV3-16 UBE2NL RP11-486M3.2 AC092573.2 DSG4 CTD-2158P22.4 RPL9P3 CTC-523E23.10 AP000593.5 DNAJA1P1 AC011998.2 OR4F4
